Structure: ABpraaapppa
Species: Caenorhabditis elegans
Database: Alliance of Genome Resources curated wild-type expression
Description: embryonic cell
Identifier: WBbt:0006009
Parent terms: is a embryonic cell

Genes expressed here (3):
- egl-18 (Putative transcription factor egl-18): (Nematoda Life Stage, in situ reporter) PMID:11532911
- elt-6 (Transcription factor elt-6): (Nematoda Life Stage, in situ reporter) PMID:11532911
- ten-1 (EGF-like domain-containing protein;Teneurin-1;Tox-GHH domain-containing protein): (Nematoda Life Stage, in situ reporter) PMID:15936327
